Organism: Homo sapiens
Source: Harmonizome dataset GWASdb SNP-Phenotype Associations
Set type: phenotype
Association: gene-phenotype associations by manual GWAS curation
Measurement: genetic association by data aggregation from genome-wide association and other genetic association studies

Genes (23):
- CRACR2A (calcium release activated channel regulator 2A)
- NREP (neuronal regeneration related protein)
- ALDH1A1 (aldehyde dehydrogenase 1 family member A1)
- LMO1 (LIM domain only 1)
- TMEM100 (transmembrane protein 100)
- CPNE4 (copine 4)
- ETV6 (ETS variant transcription factor 6)
- PRKCQ (protein kinase C theta)
- ACCSL (1-aminocyclopropane-1-carboxylate synthase homolog (inactive) like)
- ORC5 (origin recognition complex subunit 5)
- IVD (isovaleryl-CoA dehydrogenase)
- SEMA5B (semaphorin 5B)
- DACH1 (dachshund family transcription factor 1)
- BEND6 (BEN domain containing 6)
- RELN (reelin)
- GALNT18 (polypeptide N-acetylgalactosaminyltransferase 18)
- OPCML (opioid binding protein/cell adhesion molecule like)
- PLXNC1 (plexin C1)
- RAD52 (RAD52 DNA repair protein)
- GTF2A1 (general transcription factor IIA subunit 1)
- MPDZ (multiple PDZ domain crumbs cell polarity complex component)
- GRXCR1 (glutaredoxin and cysteine rich domain containing 1)
- MTHFD1L (methylenetetrahydrofolate dehydrogenase (NADP+ dependent) 1 like)

Gene list: vascular skin abnormality
Link: http://jjwanglab.org/gwasdb/gwasdb2/gwasdb2/go_trait/HP:0011276
